Organism: Mus musculus
Source: Enrichr library MGI Mammalian Phenotype 2017
Set type: genes associated with a phenotype

Genes (9):
Alx4, Arfgef2, Cdkn1c, Hoxb, Hoxb4, Ift122, Mbd4, Slc12a5, TP63

Set: MP:0003257 abnormal abdominal wall morphology
